Organism: Canis lupus familiaris
Source: Gene Ontology annotations
Aspect: cellular component
Evidence codes: IBA biological aspect of ancestor; IEA electronic annotation; ISS sequence or structural similarity

Genes annotated directly (4):
- BANF1 (barrier to autointegration nuclear assembly factor 1): is active in, IBA; IEA | located in, IEA
- CDCA2 (cell division cycle associated 2): is active in, IBA
- MKI67 (marker of proliferation Ki-67): is active in, IBA
- RAD51 (RAD51 recombinase): located in, ISS; IEA

Genes annotated directly: is active in, IBA | located in, IEA (5):
NCAPG FANCD2 BANF2 A0A8I3P772 SMC2

Genes annotated directly: located in, IEA (15):
- AKAP8 (A-kinase anchoring protein 8)
- AURKC (aurora kinase C)
- BAZ1B (bromodomain adjacent to zinc finger domain 1B)
- BRCA1 (BRCA1 DNA repair associated)
- CDK2 (cyclin dependent kinase 2)
- CTCF (CCCTC-binding factor)
- HMGB1 (high mobility group box 1)
- HMGB2 (high mobility group box 2)
- LIG4 (DNA ligase 4)
- MACROH2A1 (macroH2A.1 histone)
- MLH1 (mutL homolog 1)
- NCAPD2 (non-SMC condensin I complex subunit D2)
- NEK2 (NIMA related kinase 2)
- REC8 (REC8 meiotic recombination protein)
- RIF1 (replication timing regulatory factor 1)

Further genes annotated to more specific terms (170):
A0A8I3N126, A0A8I3P4A2, A0A8I3P4P5, A0A8I3PE27, A0A8I3RTC5, AFMID, ANAPC16, APC, AURKA, AURKB, BIRC5, BLM, BUB1, BUB1B, BUB3, C14orf39, CBX5, CCNB1IP1, CDC20, CDX2, CEBPB, CENPA, CENPB, CENPC, CENPE,
CENPF, CENPH, CENPI, CENPK, CENPM, CENPN, CENPO, CENPQ, CENPS, CENPT, CENPU, CENPV, CENPW, CENPX, CHMP1A, CHMP2A, CHMP2B, CHMP3, CHMP4A, CHMP4C, CHMP7, CKAP5, CLASP1, CLASP2, DCTN1,
DMC1, DNMT3L, DSN1, DYNC1I1, DYNC1LI1, DYNC1LI2, DYNLL1, DYNLT3, FBXO28, FKBP6, GPATCH11, H2AX, HJURP, HORMAD1, HORMAD2, HSPA2, HUS1, IHO1, INCENP, KASH5, KAT8, KIF18A, KIF2C, KIFAP3, KMT5C,
KNL1, KNTC1, LOC100684434, LOC100684931, LOC100687713, LOC102152531, LOC102154136, LOC119867156, LOC119868017, LOC119877459, LOC119878901, LOC612779, LRPPRC, MAD1L1, MAD2L1, MEAF6, MEI4, MEIKIN, MIS12, MTBP, NCAPD3, NDC80, NDE1, NDEL1, NIFK,
NSL1, NSMCE1, NSMCE2, NSMCE4A, NUF2, NUP107, NUP133, NUP37, NUP85, NUP98, PHF2, PLK1, PLK2, PLK3, PLK5, PSEN1, PSMC3IP, RAD1, RAD21, RAD21L1, RAD50, RAD9A, RASSF2, RNF212, RNF212B,
RRS1, SGO1, SGO2, SIN3A, SKA1, SKA2, SKA3, SMC1A, SMC1B, SMC3, SMC5, SMC6, SPAG5, SPC24, SPC25, SPDL1, SPOUT1, SS18L1, SUGT1, SUN2, SYCE1, SYCE1L, SYCE2, SYCE3, SYCP1,
SYCP2, SYCP2L, SYN1, TEX11, TEX12, TEX14, TOPBP1, TP53BP1, TPR, TRAPPC12, TTK, TTN, TUBG1, WAPL, XPO1, ZNF207, ZNF276, ZW10, ZWILCH, ZWINT

GO term: condensed chromosome
A highly compacted molecule of DNA and associated proteins resulting in a cytologically distinct structure.
Identifier: GO:0000793
Parent terms: is a chromosome
Child terms with annotated genes: condensed chromosome, centromeric region (124); condensed nuclear chromosome (56); Smc5-Smc6 complex (5)
